microRNA set: AUGCCUU
Species: Rattus norvegicus
Database: miEAA, miRBase Seed family mature

microRNAs (2):
- rno-miR-532-5p
- rno-miR-511-5p
